Warburg micro syndrome 3
Rattus norvegicus, Alliance of Genome Resources disease annotations

A Warburg micro syndrome that has material basis in autosomal recessive inheritance of homozygous or compound heterozygous mutation in the RAB18 gene on chromosome 10p12.

Identifier: DOID:0110718
Synonyms: MICRO SYNDROME 3; WARBM3
Parent terms: is a Warburg micro syndrome
Evidence codes: IEA electronic annotation

Associated genes (1):
- Rab18 (RAB18, member RAS oncogene family): implicated via orthology, IEA based on RAB18 (Hsa), Rab18 (Mmu)
